Organism: Homo sapiens
Source: GTRD 20.06 (part 12 of 12)
Method: at least one ChIP-seq meta-cluster of the factor in the promoter, -1000 to +100 bp from the transcription start site

Bound genes, continued:
CSGALNACT1-AS1, CD63-AS1, AC019257.2, LIMS1-AS1, SCAND3, RTL8A, NYAP1, EVC, ENSG00000253067, ENSG00000270234, SCML4, AOC1, CIB1, ENSG00000250560, SNORA1B, S100A13, NR2F2, NME7, KLHL17, PSMG3-AS1, FBXO21, AC127024.5, BCAR3, ENSG00000252473, C6orf163,
YIPF7, IL27RA, COX7A1, AC087241.4, RNA5SP307, NSMCE1, VASH1, GPR155, LAX1, SUSD1, PLXNC1-AS1, CCSAP, EMID1, STAG2, AL137779.1, ENSG00000280362, UCHL3, FANCI, FBXO15, RNU6-1151P, AC097532.2, ENSG00000234647, ENSG00000139323, AC010271.2, AC010319.3,
ENSG00000279579, TMT1B, HNRNPA3P12, AC076968.1, EMP3, JAK3, AP001062.2, RNU7-40P, ZNF559, ENSG00000235988, SIRPG, NOTCH2P1, SNORD83B, RPS29P23, SP140L, LINC02971, ADAMTSL4, IFITM10, LOC124900838, SPOUT1, SNORD37, WASL-DT, DNAJB3, CHORDC1, TNFRSF8,
LARP4B-DT, MIR4759, ENSG00000267689, ENSG00000248532, COL18A1, ENSG00000228323, PRIMPOL, C22orf23, EIF3G, NCKAP5L, MB, ENSG00000260908, ATP6V1C1, RN7SL402P, PPP6R2, AC010503.2, TBC1D2B, RNU4-50P, AC010205.1, EDN1, PMFBP1, RPL31P13, GPRIN3, LINC01891, ENSG00000213650,
ENSG00000278877, LOC124900433, SIRT2, IK, SRGN, RN7SL473P, ADAMTS14, AP006219.1, AP000944.1, BAG4, VPS4A, PAN3, APOLD1, PKN3, CPXM2, SNU13, ST3GAL5, PCDHAC2, TFB2MP1, LCIIAR, ZNF764, CCDC200, ZNF702P, S1PR3, SHMT1,
RNA5SP429, TRAJ26, ENSG00000280160, AKIRIN2, ARL9, AC006974.1, MAP3K15, ENSG00000258325, ENSG00000267002, LINC01356, ENSG00000231187, CCDC25, ENSG00000277986, ENSG00000278966, AL391262.1, CENPN, ELF3, HABP2, CDK7, RNF212, NUDT17, SCAMP5, RN7SL688P, VTN, AC090948.2,
LYSMD1, ENSG00000237980, NRN1L, RPL15P18, TAGLN2, TRBV12-5, AC016526.4, TSPYL5, ENSG00000224700, KCNG1, AC099681.2, AL031274.1, PRKCH-AS2, PBX2, TMEM167A, FAM174C, KIAA1549, AQP4-AS1, AC012615.5, ENSG00000257384, ZDHHC20P1, AL512380.2, SLC26A1, ENSG00000225879, PDZRN3-AS1,
LOC124903956, AL355472.2, ENSG00000234620, RNF111, TPTE2P7, MIR1271, CAPN13, ENSG00000259080, IL23A, DIO1, USF3, ABCA5, LINC01775, ENSG00000253266, AC104506.1, SNX4, AC096559.1, GJB2, TRAPPC14, ALKBH6, UMAD1, ENSG00000228067, ENSG00000224192, LOC105378044, MIR1282,
BORCS6, NIFKP1, RPL32P4, LEMD3, SNORA17A, ASXL3, AC099811.5, ING3, PDPK1, ENSG00000226659, ISOC2, ENSG00000236244, AC138512.1, TUT7, STIP1, MIS18A, PHTF1, ZNF578, ZNF492, FOXC2, RBSN, AL138899.1, KCNK1, ATP5ME, ENSG00000279744,
ENSG00000258011, RN7SKP258, ENSG00000271307, ENSG00000258935, EMSY, RPL13AP14, CRCP, PHLDA1, CNNM1, LOC100133225, FAXC, SLC25A6, ENSG00000227160, SCAF11, ENSG00000269681, AP005262.2, ENSG00000275833, ENSG00000275480, ENSG00000227038, MICAL1, LAMB4, ENSG00000248161, LINC00309, LINC00487, RN7SL455P,
AC120498.9, ENSG00000283338, AL662884.1, GNL3L, GPR173, AC008522.1, TEX28, ATP2B4, LINC00642, MIR4660, ENSG00000230323, RPP21, TSLIG3C, MYCBP2-AS1, RPL10P12, ENSG00000226701, TBXAS1, LINC01139, SBK1, ENSG00000225549, ENSG00000267765, GNLY, ENSG00000257883, ZP3P1, MAPRE2,
CCDC34, INHBC, LRRC37A5P, MIR6775, ATP6V1B1, PSMA6, MOGS, RNU6-173P, ENSG00000245904, COL24A1, LOC102723324, CAPRIN1, ENSG00000224032, PGAP4, AC005856.1, LINC00339, PDS5B, RNU6-612P, PPIAP20, AC090409.1, AC009108.3, LAMP5, RN7SL441P, ZNF704, VTRNA1-1,
AC016722.3, IL6R, MIR4297, DNASE1L1, NPM3, GTF2H1, UBE2G1, KRTAP4-8, ENSG00000243022, ENSG00000253445, ENSG00000259657, ANK3, FAM8A1, AL353801.2, NAB2, GABRA1, MCPH1-DT, TMCO6, CCDC28A-AS1, LOC283683, ZFAND1, AC026461.3, INTS12, LINC02458, LINC01600,
MYH10, DOC2A, ENSG00000228195, NUMBL, AC068831.6, RNA5SP90, ENSG00000261582, AL928654.2, TRIM71, PLXNA4-AS2, PTPRF, AC012615.4, AL121929.1, TEFM, FNTA, AC063962.1, ENSG00000257060, ENSG00000272772, CLNS1A, MIR4266, GALT, PROC, EPHB1, ENSG00000272145, UBXN6,
CCDC74B, ENSG00000225719, LINC01381, SLC12A4, OR2A14, AP001628.2, IMP3, ENSG00000168852, LINC00941, AC079779.4, AKAP6, ILK, LOC100420011, NEK1, ENSG00000237021, SEC14L4, LINC02809, ENSG00000276991, KCTD12, ZSCAN32, ENSG00000225264, YWHAG, ENSG00000257539, BRCA1, SCTR-AS1,
ZBED8L, FAM218A, RNU4-32P, AF111167.1, NICN1, PTER, PRRT4, CSNK1G3, LOC124904974, PCDHB1-AS1, COMMD5P1, AL049651.2, AL121885.3, MRPL28, ENSG00000234534, DLG3, LINC02596, ZFP1, AC099509.2, ALDH1L2, LINC00839, MT-TK, TMOD4, TFPT, SNRK,
ENSG00000206828, KCNK10, ENSG00000228196, MRPS15, STRAP, ANKH, ARSI, ENSG00000257275, CNKSR1, CDH3-AS1, BCL3, AL645941.3, BCL2L11, AL136115.1, IL6RP1, ENSG00000270726, GPC3, DPYSL2, FAM217B, ENSG00000275592, LPAR5, LRRC2-AS1, RNU6-249P, RMDN2, ENSG00000279014,
PEBP4-AS1, UFD1-AS1, METTL8, PKP2, AF038458.2, LINC03057, GSDMD, CSNK2B, CFAP46, LY6K, PCDHGB5, ATP6AP1, TYMS, KLHL6, SKAP2, ENSG00000266707, FLT1, OST4, MSANTD2, UROD, ENSG00000250629, ENSG00000259349, TCTN3, ENSG00000260899, RENBP,
AL365295.1, MRPS26, AC091951.2, ANGPT1, AL627230.4, RN7SL841P, SLC5A7, KIAA1217, SLC16A7, PPP4R3B-DT, DORIP1, ESRRB, RFESD, ENSG00000260345, ENSG00000269153, PTGR1, ENSG00000259338, LINC01266, CCNA2, LOC107986837, PKD1L2, ENSG00000267737, ENSG00000232794, TMEM35B, LOC124906685,
MYL5, LINC01783, TIMM22, LINC02747, ENSG00000229703, ENSG00000249056, CCDC178, CYP4F8, HCCS-DT, ENSG00000269019, ENSG00000229862, RNF175, FASTKD5, NBAS, ENSG00000259227, PREX1, SLC52A3, ROPN1L, ENSG00000132204, TSPYL1, IGF1R, ENSG00000280163, SLC39A4, AL450344.3, SUSD5,
ZNF649, PDRG1, IFT52, LBHD1, MIR3180-4, NSMF, AC092059.1, ENSG00000230428, CHMP1A, FAM86MP, FANCD2OS, KIF21A, ENSG00000187536, RPS13P7, CYGB, USP27X, AC138207.1, TSPYL4, RPL31P14, LKAAEAR1, ENSG00000235102, AC025048.1, MAGI3, LINC02577, KIF14,
BCAN-AS2, CKLF, ENSG00000233190, SLC25A43, RNU6-103P, AC022893.1, LINC01551, LRP5, ENSG00000230142, ENSG00000250825, ADPRH, AL355306.2, NARF-AS2, NUP133, INHA, ENSG00000254553, ZNF219, CADM1, ENSG00000259397, TRAV32, ENSG00000228948, CGRRF1, GPKOW, LOC124902453, KPRP,
RNA5SP54, MAFF, ENSG00000270177, ZBED4, AP2M1, ENSG00000279796, ENSG00000280367, GRAMD1B, ENSG00000280047, TBL1X, ENSG00000250914, RNU6-642P, MIR5696, RNF32, RIC8A, SSBL5P, NME1, AP000345.2, PGAM5, TNF, PPP1R12A, TAF5LP1, ENSG00000265794, CENPO, SLC39A7,
LINC01520, AC092666.1, LOC107986337, GALNT7-DT, XPO1, RPLP1P9, ENSG00000213985, DNAJC5G, AC026202.1, AC090952.2, ASF1B, GEN1, ENSG00000269859, DGKA, RPS6KA5, PRPF6, DOHH, ANP32E, AC008700.1, FCRLB, ATP7BP1, ZSCAN12, AR, ALDH1A3, ENSG00000257303,
ENSG00000264714, ZNF850, CAMKK1, KCNA4, RPL32P29, MTND5P17, TEX36, ENSG00000279243, TOMM7, ENSG00000232882, ENSG00000253105, FNDC1, ENSG00000223723, TJP2, UBE2D2, CHRM1-AS1, EBF3, CEP76, TFIP11-DT, HACE1, ENSG00000266079, ZBTB22, ENSG00000270269, RN7SL322P, ZNF644,
AC051619.4, RN7SL498P, MYLK3, LINC02957, ENSG00000253181, ENSG00000280125, CDC42BPB, AC006159.1, FRAS1, C1orf53, AC012306.2, AC018358.1, PTGES3, GLTP, AC005482.1, CFAP210, AF099810.1, ENSG00000250409, ENSG00000228445, MMP17, EPIST, TCF12, MAP3K3, ENSG00000258813, DSTNP3,
POU4F2, ENSG00000279602, HPS5, ACTG1, PDCL, FMNL1-AS1, MC5R, AL772155.1, NOSIP, RAB22A, MTATP6P1, ATPSCKMT, ENSG00000229766, TBC1D8B, CAPZB, ZNF689, LINC02891, RARRES2P10, BTN3A3, OTOP3, FSBP, PPP1R13L, TRIM11-AS1, PDZD11, RIMKLA,
MIR4312, ENSG00000258504, GFY, LINC02280, TSPAN10, AC005393.1, AL162742.1, CHRD, MIR3918, PEA15, RNU6-605P, PEX12, LRFN5, ENSG00000237854, AL591222.1, ADD3-AS1, ENSG00000230611, ARL8B, ENSG00000249773, TBC1D22B, DRC1, LYPD3, RGMB-AS1, PDSS1, AP001922.6,
AC010761.2, ENSG00000279174, RN7SL633P, SERPINA10, ENSG00000250222, AL352984.1, AC011497.1, MRPL41, AC136475.7, GIN1, MAST2, GADL1, ENSG00000255489, LPP, HRC, ENSG00000271086, ENSG00000272192, ENSG00000229048, CAPRIN2, RABGAP1, RASA4, CDYL, SH3D19, COL6A1, GVQW3,
ENSG00000264179, MTMR7, GLP2R, KDM7A, AIDA, HCFC1R1, KLK6, CCL24, SUFU, ENSG00000217447, HLCS, KCTD17, SREBF2, ENSG00000236053, COMMD1, EFNA1, SSPOP, ENSG00000265028, FNBP1, NLGN4Y, ENSG00000186854, SPINT2, FNDC3A, ABCD1, NMUR1,
LMBR1L, MIR548S, Metazoa_SRP, PDE4B, NUDT16L2P, GREM1, AC021755.3, KRT18P55, AC121338.2, PIP5K1B, HFM1, SLC25A14, AC092800.1, PRSS23, MIR548H5, ENSG00000277324, ENSG00000227625, ZNF414, KRTAP4-3, ENSG00000280389, GRIN2B, ENSG00000232608, COX5BP8, ATP6V1E2, ARFGAP1,
TRIM26, AMER3, ENSG00000236318, RPS19P2, DAAM2, RNU6-1004P, FOXP4-AS1, B4GAT1-DT, CLTB, TACC3, ANKUB1, RNU4-42P, FGFBP3-AS1, ENSG00000223612, TDO2, AC005324.5, PRDM14, AP003555.1, ENSG00000269533, SP5, SMC5, MAZ, SHPRH, FAM151B-DT, AP001046.1,
NOL4, EHMT2, LETM1P1, KRT18P44, SNORD58B, NKX2-5, ENSG00000239500, FHDC1, MEIOB, ENSG00000203307, AL122008.1, CWC22, CCN2, RASAL3, ENSG00000262302, ZIM3, RNF207, EEF1AKMT1, RPL23AP23, HLX, ENSG00000227141, SECTM1, ETS1, ZNF519, ENSG00000241493,
RFNG, MAF, SNORD115-23, RPL23P11, ENSG00000258900, PLEKHA7, PDHA1, DLAT, PIN1P1, CUBN, SGCD, ENSG00000255972, STX16, TUBGCP6, ENSG00000272911, RPSAP31, ENSG00000257319, LOC101928107, YEATS2, ARHGAP33, AC022778.1, C2CD2L, ENSG00000234937, ENSG00000233737, PGLYRP3,
LOC105370455, MVB12B, HMGN5, RN7SKP192, GFOD3P, ENSG00000235944, ENSG00000233818, ENSG00000263748, ATP1A1, AC092436.3, ZSCAN1, AC001226.1, ENSG00000253180, DBT, ZFP64, ENSG00000226986, TAF1L, AL359237.1, PIGC, TRNT1, ADH5, CD1E, AC116003.3, TNIP3, RAPGEF5,
ZNF440, ELOVL2, AL138767.1, NMT1, AC092590.1, ENSG00000270982, ENSG00000247699, ENSG00000257599, AC018521.2, ENSG00000268186, CXCR3, ARL2BP, ENSG00000276538, TSKU, AC105393.2, C16orf90, LOC105372061, AGK-DT, MRNIP, AC084082.1, MYH9-DT, MTND4LP11, AC008406.1, LRRC59, CEP72,
GRPEL2, DLG4, NXPH1, ENSG00000261868, ADGRB2, ENSG00000206702, CCDC192, SNAP23, DDX11-AS1, MIR376B, CRELD1, ENSG00000202344, BZW1, TOR4A, PHOSPHO1, ENSG00000239227, CPAMD8, AC008264.2, BORCS7, ENSG00000237170, ENSG00000244039, ENSG00000211643, ELMO2, ZFAS1, AC024028.1,
ENSG00000236274, ENSG00000214821, SLA, ENSG00000230637, RN7SL471P, ABHD14A-ACY1, RNA5SP242, AC004854.2, ENSG00000227817, POPDC3, AC130651.1, AC008897.3, CCDC85C, ENSG00000259676, CARD9, HOXB-AS4, ENSG00000223799, LINC02899, LMO1, PRMT2, ENSG00000257681, ENSG00000214465, AC023421.2, SNORD46, PTGES3L-AARSD1,
LARP1, AP1S3, GLCCI1, ENSG00000224014, ENSG00000251604, GRK4, PLEKHM3, LINC02608, ENSG00000260219, SPESP1, TFAP2A, RPS5, MIR129-2, AC091564.3, SLAMF8, ENSG00000268744, SNX9-AS1, ZMYND10, RN7SL178P, ENSG00000176912, SHARPIN, HMGB3, RREB1, ENSG00000230682, RGSL1,
TSC22D2, LINC02259, NDUFA3, ZRANB3, CXCL12, RN7SL448P, RPLP0P2, RASA1, NIT1, ENSG00000230290, AL118558.3, MANBA, CBY1P1, CRKL, RNU6-984P, KCNIP1-AS1, ENSG00000236527, IKZF2, KCNB1, ENSG00000277460, NSUN5P1, ENSG00000267618, C1orf35, ENSG00000280211, LAMTOR1,
NFASC, ATXN1L, THSD4, ENSG00000283430, FAM168B, CD109, AC003681.1, LOC105370792, SFI1, CD68, RNF125, TPBGL, FAM86C2P, PRCC, ENSG00000273217, DDX10P1, RPL9P24, RPS27, LYRM9, ENSG00000255339, MIR3912, RNU6-1238P, BKGD, IGF2BP3, RN7SL204P,
TREML1, ENSG00000222024, FOXRED1, RABGGTA, MRPS30, ADCY9, ENSG00000231516, MIR548AQ, UBXN11, AKR1B1P1, SAXO3, FAM237A, IGLV3-25, PLCH1, AKAP14, AL158835.2, CACNG1, SERPINB1, DDX46, ENSG00000203414, NAPEPLD, AC137630.3, CENPU, AC016949.1, ENSG00000279637,
ZNF143, ENSG00000231441, SIK3, KIR2DL3, NDUFB8P2, LYSMD4, RASAL1, AC083880.1, ARID1B, ENSG00000235955, ENSG00000182722, MACROD1, ENSG00000261239, ENSG00000220412, ENSG00000261832, C3orf18, PML, MALAT1, ENSG00000283196, PRUNE1, S1PR4, MEN1, ZNF626, PPP3CA-DT, AC011495.3,
DNAH2, AC092718.4, RNLS, ENSG00000280242, CHRNA9, GALK1, FNDC11, ENSG00000198788, Z85994.1, TRAV8-6, DYNLL2, ENSG00000228782, SYNGR2, ENSG00000234773, GPAM, VAX1, HEATR5B, RN7SL740P, H3P3, ASCL5, SLC10A5P1, NUCB1, LRRC8B, C6orf118, RAB11B,
AC026770.1, IMPDH1, AP1B1, NAE1, ENSG00000233098, ENSG00000273249, RTCA, ENSG00000206168, ENSG00000232412, ENSG00000228933, HMGB3P22, ARHGEF6, MBD6, DNA2, OR6B3, AL356608.1, TMEM132C, ROSSALIND, LOC100129422, DUX4L37, MIA2, ENSG00000213122, CSE1L, NUCB2, HRCT1,
ENSG00000259687, PEX11B, COL3A1, MIR3178, HYAL4, PPP2R5A, ZNF300P1, LOC100132172, AP4B1, CPOX, AC096586.2, CH25H, ENSG00000230796, FN1, RMC1, NPFF, ARPC5L, PAK1, ENSG00000220240, WARS1, SNORA24B, LOC100419806, ENSG00000273497, ZNF721, KRT8P50,
PASK, ENSG00000234814, LOC105370024, RPS29P6, RBMS3-AS3, RNU6-975P, RNU6-39P, U62317.1, SLITRK1, CCT6B, ENSG00000229140, RPS10, ENSG00000280426, IFT25, ENSG00000237669, KRTAP5-14P, MTERF1, RASSF2, AL358472.3, AC005841.1, MYOG, LINC01697, ARHGAP1, ENSG00000217769, PIK3CB,
AC005759.1, ST3GAL1, RN7SL524P, ENSG00000237234, RNU6-225P, ENSG00000264148, EPHX4, ENSG00000188086, IRS1, TGM5, CHST8, RNPS1, SSU72-AS1, ENSG00000176923, ENSG00000248740, MIR5685, KMT2B, ENSG00000260000, ENSG00000272205, ENSG00000185074, BX470209.1, ENSG00000279988, EXOC3, CTR9, CTAGE16P,
ARMC2, OOEP, COL28A1, ENSG00000237141, KCNIP4, NCOA4, IGHD1-14, NCBP2, PTPRT-DT, AC002101.1, LINC02623, LINC01209, CCDC159, PI16, TDH, AC010745.2, MSL1, C8orf33, ENSG00000279781, ADGRF5P1, ENSG00000224808, AP000842.1, MIR432, ARIH2OS, BDNF,
SPHK2, DAG1, CREM, SF3B1, NCCRP1, CCRL2, PLXNA1, ENSG00000259053, SEC61B, DMAP1, CDCP2, MERTK, H3C10, LONP2, EEFSEC, ENSG00000277426, CHRNA3, GBP5, ZNF890P, JUP, STAC2, TM4SF1, TM4SF4, THBS3-AS1, SLC7A2,
ENSG00000274647, PDPR, ZCWPW1, SNRPB, ERI1, GABARAPL3, DUSP22, MNDA, WNT5A-AS1, ENSG00000234233, C8orf74, ZNF787, SMG5, AC100810.3, RETREG2, DNAJC25-GNG10, ENSG00000274114, AC017053.1, ATP13A2, FAM167A, AC016737.2, AC008735.2, ENSG00000279369, FANK1, MUCL3,
AC002465.1, MRPS21P8, ENSG00000230833, MAFK, ENSG00000279114, CAV3, ENSG00000275381, MIR3939, ENSG00000244088, YIPF5, MIR5684, LINC01315, PINK1-AS, P3H3, AC008667.1, SLC16A1P1, LINC02293, EPB41L2, ENSG00000250600, FP565171.1, SPATC1L, CTSS, ENSG00000255872, PITRM1, LINC01989,
RPL12P37, RFC1, METRNL, CRYBA4, ZBTB38, ENSG00000248668, PAX7, TAP1, RUBCN, SMO, Z99774.1, TMEM184A, MIR4671, ZNF571, RNU6-1108P, LRRC10B, FAM187B, DNAJC3-DT, ENSG00000231856, PYCR1, AC105219.2, RNY1P1, SLC25A19, RAPSN, KDF1,
SEPTIN7P9, ENSG00000249465, AC008840.1, LINC01070, CREB1, ENSG00000282413, LINC00473, MLF1-DT, COPS5P2, FGD5-AS1, SULT2B1, LMBR1, ENSG00000238220, C5orf47, ZMYND19, AP000282.1, ZNF211, GMNN, MARCHF2, ENSG00000236292, ENSG00000279230, BX005019.1, RN7SL778P, AL691403.2, MAGOH-DT,
TTC9C, CACNB3, DNAJA4, SDHAF4, CBY1, HSPA12B, ENSG00000278454, ENSG00000259461, ENSG00000229072, DMRT1, OTOR, SFTPB, LOC102723944, STMN4, PROSER3, DPY19L2P4, ID2-AS1, ENSG00000230024, TMEM190, FERMT2, OPA3, KLF11, ENSG00000254590, LAMTOR2, AL139142.1,
SMARCAD1, ENSG00000226314, C3orf52, PLA2G12A, EXOC2, SETD1A, GNAI2, ZNF200, CDC20B, STK32A, ENSG00000229559, ENSG00000249852, GMCL1, FIGN, AVPR1B, COPS3, SPTLC3, TLR3, GLOD5, PDE4C, CRAMP1, LOC105372068, RNU4-60P, ARHGAP18, HES2,
SCPEP1, AL596202.1, MIS12, TRAJ32, GBA1, PERP, MIR4285, CYP21A1P, LINC02731, ENSG00000262470, CFAP119, AP1S2, LOC124903750, ZFPM2, NDUFV1-DT, AC092068.2, CLDN18, RPP25L, CTB-30L5.1, ENSG00000241257, ENSG00000225940, RMST, RAF1, MR1, GPR156,
ENSG00000275630, LRRC27, CLINT1, ATE1, ZNF419, RPS5P6, SCAF4, COG5, SMIM26, OCRL, CMTM1, UTP14A, AOC3, CBLN2, ENSG00000244513, ENSG00000229259, ENSG00000185641, ENSG00000241907, FAP, AC006357.1, SHISA4, NDUFA6-DT, NAA40, MINDY2-DT, SNHG10,
CXorf38, PMS2P4, ENSG00000223476, LIN52, AC092574.2, CLCN1, ENSG00000279829, ENSG00000273151, AC005746.1, SPTLC2, ENSG00000273942, ENSG00000269148, LOC124901582, ALOX15P2, LOC124905013, GTPBP4, HCAR1, ENSG00000272172, RFKP2, ANK1, LTB4R, ZFP91P1, SETDB1, MIR4498, TIGD4,
PCDHAC1, MTMR4, DIPK1A, ENSG00000262248, ENSG00000224467, IGLVV-66, LNCOC1, ENSG00000236773, METTL23, OARD1, TMEM59L, PPP1R17, ENSG00000255115, ADA2, LOC124901048, AC044839.3, CNP, DERA, PHF11, AC005740.4, PLS1, ENSG00000270354, SCAMP2, KBTBD7, PRKAR2A,
PYCARD, PCAT19, AC025162.2, MROH8, IPO9-AS1, LCE1B, DYRK1B, ENSG00000234518, ENSG00000214880, H2BC17, CKAP5, AP005137.2, DBNL, SUMF2, EHBP1L1, PRKAA1, OSBPL7, RITA1, SGCZ, UQCRC2, AC004895.1, ITPRID1, PDCD5, IL6ST, ENSG00000248807,
XNDC1N, PTCD1, ALDH2, AC091096.1, RN7SL263P, TCERG1L, ODC1, FBXL8, LOC730338, SOX11, AJ011931.1, FBXO5, CXCL16, DDX19B, SH2D6, CRYAB, NGRN, DCTN1, CST3, BTG2, H3P19, LOC100130357, SLC46A2, ENSG00000266648, LURAP1L-AS1,
ENSG00000275406, POLG-DT, PSMD7-DT, SOST, HMGN1P17, ZNF724, TPD52L1, BLOC1S1, AC016396.2, BSN-DT, DEFB122, ENSG00000234102, RRM2P2, SULT1A1, HSF1, LINC01366, NCF4, AC092667.1, CYB5R4, PLCE1, SLC17A3, RN7SKP57, ENSG00000256790, ENSG00000254635, LSS,
ENSG00000260812, SIPA1L2, S100A2, SLC25A44, ST8SIA1, PSD2, FENDRR, CCNT1, ZDHHC16, NPAS3, ZNF593OS, ACO1, AHCYP4, DCAF8, ENSG00000231503, AP002815.1, COL4A3, ENSG00000250727, AC025521.1, SERINC3, AL021153.1, ENSG00000280453, PTRH2, ENSG00000226419, CTDP1,
SYCE1L, SH3BP5-AS1, HLA-A, DSEL-AS1, AC090206.1, LOC285804, SEMA6A, RPL23P3, ENSG00000231331, ZNF443, ENSG00000271938, ENSG00000256851, LENG9, AC245100.6, AC018832.1, ENSG00000279939, ZFAND5, ENSG00000213904, ENSG00000273291, TMEM185A, AC023825.2, LRP11-AS1, RBM43, COQ4, ENSG00000242136,
MIR539, RNU6-92P, MAT1A, UGT2B15, CASTOR2, RASGEF1C, ST6GALNAC6, TMEM160, LOC124904411, AC113133.1, FRG1JP, STX12, ABCF2, ENSG00000279447, RNU5F-3P, ZNF770, AC005224.1, SUZ12, IGSF11, LGALS9C, DEGS1, CELF3, CAPN10, BTBD7P2, ENSG00000196096,
ZNF142, LOC124901122, RPS10P8, KIAA1191, SMARCD2, SLC19A3, ATG16L1, ENSG00000233727, PLXNC1, LINC02324, H2AC17, ENSG00000249245, GATA5, ENSG00000255403, VPS33A, MIR193A, VWA5B2, ALDH1L1-AS1, DPF1, RNA5SP481, ENSG00000259577, NTF4, GMFG, DCAF4L2, CCNF,
CFAP298-TCP10L, EIF4B, YTHDF3, GBP1P1, ZNF394, USP19, AC135279.4, FAM219B, SLC8A3, GNG4, OASL2P, OVGP1, UQCC4, UBLCP1, ENSG00000272562, TRAPPC6B, ADIPOR2, ENSG00000266989, WASHC2FP, CWC15, CACNA2D1, GPD1, EXPH5, KDELR1, NR2F6,
ENSG00000262481, KCNJ4, DUBR, HSPBP1, RORA, ENSG00000236677, ENSG00000267129, IGHVII-62-1, UBE2N, HYMAI, FKRP, CEBPZOS, MIR3972, ENSG00000278400, B3GNT8, MRPS21P7, ENSG00000279916, ENSG00000279572, AL161668.4, APLP1, RNF144B, TRIP13, PTGFR, SLC71A3P, AL161756.1,
MIR4690, SNORD115-37, AC125603.3, CCDC6, AC011840.3, S100A5, CYP20A1, ENSG00000260764, RPL8P4, KCNJ5, TEC, LOC105372725, SYNGR3, FLG-AS1, CCT3, JAKMIP2-AS1, BMP1, AP007216.1, RHOG, ADAM11, TUBA1B, ASS1P2, DNASE2, IGHV2-5, JPH4,
NUDT16L1, HHAT, CENPP, LINC00173, ADGRG2, ENSG00000186448, PCMT1, C5AR2, PKD1L1-AS1, LOC100130602, AHCYL1, ENSG00000264245, AC026691.1, ENSG00000278382, ENSG00000279131, ENSG00000265815, ASTE1, ST8SIA6-AS1, ENSG00000207922, LOC105370777, CHRNA7, AL445218.1, MIR449A, LOC101929297, RAP1A,
SPINK2, ANKS1A, HK1, AKR1B1, BFAR, AL590483.2, OPCML, LIX1L-AS1, PABIR3, ENSG00000260411, NOTCH2, ZFP91, ENSG00000248587, AIF1L, ENSG00000230955, CEP83-DT, MAN2C1, EFHD2, TGIF1, C14orf180, ABHD14A, ATP5PB, ZNF554, CYB5D1, ENSG00000225442,
AC134312.1, MCM3AP-AS1, SNHG25, ENSG00000203709, ENSG00000273004, DCTPP1, TULP4, LINC00273, ENSG00000273269, SNX24, POGZ, MIR1251, POLR3A, RFC4, KIF26B, AL118522.1, C11orf58, DLG1, WDR74, GPATCH2L, MGLL, DRAM2, ENSG00000277782, AC253536.3, CACNA1A,
DAD1, SBNO2, ENSG00000256825, CHCHD3, ZNF714, TULP1, ENSG00000279166, LYRM7, ENSG00000251452, PARLP1, OR5BQ1P, WDR7-OT1, DARS1-AS1, TCHP, AC135048.3, SPMIP8, CD302, BCLAF1, AL450345.1, NTNG2, AP001439.1, LOC105375878, C6orf52, LINC01251, PITPNM3,
AL109811.4, ENSG00000270500, CKB, TTC23, TTC32, ENSG00000266950, NBEAL2, ENSG00000257954, ENSG00000251619, ENSG00000215873, ENDOV, LOC124903590, B3GAT2, RPL7P17, ENSG00000213735, TMEM14B-DT, CCDC88A, MCF2L, LINC02044, KRT42P, RAD51AP2, PRR18, NFS1, HIVEP2, WDR25,
TSSC2, TECR, HMOX2, TRBV7-7, MIR6807, AC024132.1, CD163L1, LINC00424, CEP250, ENSG00000271340, LOC124901409, ENSG00000111850, RN7SL87P, TFF1, LBX1-AS1, ATP5MC3, LINC02961, NDFIP2-AS1, NIPAL2, NTN1, RNA5SP85, ENSG00000225531, KPNA1, PSMC1, FLYWCH1,
CTCF, ENSG00000227133, NIFK-AS1, AL512598.1, ENSG00000255518, ENSG00000249973, ENSG00000237947, KIF13A, ENSG00000224836, AC126696.1, ASCL1, TRIM46, AP001469.2, ENSG00000231154, CHD7, LMNTD2-AS1, LINC01164, PARP1, NPY1R, RNU6-939P, JMJD1C-AS1, ENSG00000273628, TRIM63, PADI4, GCNT3,
SLC8B1, LOC101929494, ENSG00000275130, RUVBL1-AS1, KBTBD11-OT1, ENSG00000232389, GHRHR, RN7SKP64, EPHA3, ENSG00000279306, AC015660.3, PPP1R1B, NRTN, MAP3K13, ENSG00000237268, MBD3, SCIN, TMTC1, RNF187, ORC1, CDC25B, CUL9, ZDBF2, PRTN3, FXYD1,
SEC22C, PRKCA, ZNF629, TRABD-AS1, NPAS1, MYH16, CSF2RA, FKBP5, TCEAL9, AC008731.1, THBS1, ZNF513, RPS2P37, ENSG00000236646, ZNF236-DT, SLC1A3-AS1, ENSG00000227482, MYL6B-AS1, AC105429.1, AC005920.3, MYCL, ENSG00000264138, KCTD10P1, CCDC27, ENSG00000233876,
NAV2-AS3, SEPTIN8, ENSG00000280194, ENSG00000253917, PPP1R3B, ZNF2, KCNJ5-AS1, ISLR2-AS1, SLC27A1, ZNF682, MYO3B-AS1, FGFR4, LINC02304, GAS1RR, RFX3, AC007029.1, ZNF564, ENSG00000260281, ENSG00000196656, ENSG00000236008, RPL27AP5, PLD6, AC109597.2, TMEM254, ITLN2,
TCEAL4, ENO1, NOS2, XKR4-AS1, AP5M1, OTUD7B, PTGIR, NFIB-AS1, SRSF8, ENSG00000245970, TRIB2, SLC45A3, PRODH2, LINC01993, RNA5SP333, TUBA8, PCNA, AC010768.4, ENSG00000282732, BRPF1, MTMR9, RSPH3, LINC01767, ENSG00000224160, LOC105376429,
AC004771.4, ENSG00000241112, ENSG00000282836, LOC102724560, ENSG00000157021, PIH1D2, ENSG00000264689, PIAS3, PLPP7, ELK3, SCARNA16, AC008737.1, ENSG00000214904, AP3B2, ITGA1, ENSG00000225530, H4C16, RNU6-1067P, ZNF536, ENSG00000228350, RNU4-51P, LOC124900517, MIR623, CHSY1, CALHM2,
ZNF10, AC005614.1, ENSG00000279983, MIR4521, CXXC4, PDCD2, PLCD1, WWOX, ENSG00000225670, MFSD6, LINC00051, AQP12A, LOC101929657, NR1I3, GIP, RPS29, TMEM163, HS2ST1, PRSS16, ENSG00000258666, TRMT5, FCGR3A, ZFX-AS1, SPMIP1, ENSG00000233711,
LINC01788, RNU6-582P, ELL3, RRAD, FKBP14, CFAP276, ENSG00000280277, TFAP2E, BCAP31, RPL36P20, ENSG00000270705, TNFRSF6B, AL049812.2, ITGAV, EIF2AK3, LOC124900462, KIF26A, LINC02985, ARID5A, RGCC, H2BC20P, MTTP, EPB41L4A, LOC100421009, ENSG00000224751,
SEPTIN4, DENND3-AS1, ENSG00000262222, PFKFB3, ASCC2, ENSG00000258677, MIR659, RNU6-1299P, ZSWIM8-AS1, STXBP1, ENSG00000214041, LINC00706, ENSG00000270067, DIPK2B, ENSG00000257221, ENSG00000274397, RIMS2, LMX1B, LY75, ENSG00000216775, AL138900.2, PHLDA3, SNORD11, ALG9, HOTAIRM1,
CPNE3, ENSG00000272662, DLX3, MTO1, ENSG00000213118, AL162258.2, CYSTM1, LINC00940, ENSG00000279368, WNT5B, PGPEP1, TSSK6, HDX, SGTA, SNHG29, ADH5P2, LARGE1, POLR2G, ENSG00000215353, SPAG7, TIGD1, LINC01410, ENSG00000278874, ATG4D, ZBTB16,
ENSG00000279619, AC019211.1, AL136322.1, ENSG00000280734, ENSG00000260420, DIO3, ENSG00000282996, MYO3A, STARD4, CCNB2P1, ZNF641, ENSG00000255910, HNRNPUL2, ENSG00000233797, EXTL3-AS1, LOC102724019, AC135178.4, COX16, LINC00922, SNORD114-30, AC064807.3, DDX39B-AS1, EP400, ENSG00000282855, SYNGR4,
ZNF224, OR56B4, DPEP2NB, AC005632.3, HDLBP, MIR4483, BSCL2, GPR27, ETV7, AC117498.1, ENSG00000248996, NPTX1, RNA5SP379, ENSG00000229715, KCNN2, TCP11L2, LOC105379327, RFPL3S, AC009975.2, NWD2, THAP5, USP31, ABTB1, MBP, ENSG00000254762,
CMPK1, CTSW, ADM, CHKB, LINC02279, MIR4646, ENSG00000233235, NIP7, AL355075.3, COL4A2, INO80B, PLCXD1, HOOK3, BDH1, SGCB, AC005544.1, TDP2, AL137071.1, ZBP1, MYOM2, EIF4A3, TRAPPC2L, LINC01694, PDZK1IP1, AASDH,
APP, CHST6, AC007106.1, RN7SL624P, NPRL2, RNU6-607P, DHX37, CRK, AC012574.1, SPPL2B, ADAM6, MAPDA, RASSF5, PCDH15, ENSG00000233440, MIR584, ZNF70, LOC100130612, STK36, LOC124900419, CPNE8, TMEM168, RPTOR, MIR6766, TXNL1,
AC013480.1, HBM, ENSG00000241622, ENSG00000224896, FAU, SEMA3A, ENSG00000229473, LOC100130018, LINC02189, ENSG00000230104, HTR6, AC007326.2, ENSG00000246560, HMCN2, MAP3K9, LOC105374524, CTNNBL1, LOC127814295, LRIG1, HIRA, CEP192, PFPLP, VCPKMT, LINC02643, TRBV11-1,
RMND1, ADISSP, ENSG00000261759, AIFM2, LINC02395, MTNR1B, LINC01895, ENSG00000271355, KRTAP5-AS1, MIR4754, AL137246.2, AC012360.2, TFPI2, MXRA8, SHPK, FAM91A1, ENSG00000224505, AATBC, LINC01819, CSF2, ENSG00000261057, MAPK6-DT, WFDC2, APIP, ENSG00000253512,
ENSG00000280400, RNU6-9, UHRF2, LINC01888, CADPS, DMWD, C15orf62, KRABD1, AC044839.2, ID2, RNU6-117P, UNC5C, ENSG00000250900, AC233992.3, ENSG00000243403, RNA5SP19, WNT6, DUSP5, AC090115.1, LINC01482, MTCO2P12, SOS2, ATP8B5P, ENSG00000280394, GTPBP8,
AC039056.2, LOC110467523, ENSG00000251368, ENSG00000274346, ENSG00000233851, PRPSAP1, ENSG00000218596, SPSB1, RNY3P11, AC087742.1, ENSG00000233549, SLC37A3, DLGAP5, KDM1A, HDHD5, CLNS1AP1, MT-TV, AC100778.1, ENSG00000280109, AC104461.1, ENSG00000269352, SLC49A3, TAS1R2, ENSG00000230641, ENSG00000229358,
ENSG00000271101, LRRC37A3, FUT6, PNMA8B, DDX54, NHLH2, ATP5MG, MCTP2, SLC16A2, MRPS14, PPP1R2, LRRC52-AS1, ZNF174, LINC02140, ENSG00000228613, CADM3, POMK, ENSG00000267895, FRA10AC1, ENSG00000223803, AC015912.3, AC100871.2, PSMD6-AS1, AC007663.3, ZNF713,
DENND1A, ENSG00000218792, LRRN3, DNAJC27-AS1, GEMIN6, ENSG00000251108, MYNN, ENSG00000227028, ENSG00000265303, AC005383.1, RN7SL375P, LOC105371773, AC011500.3, ENSG00000253396, ENSG00000248645

Factor: MYCN (MYCN proto-oncogene, bHLH transcription factor)
